Organism: Homo sapiens
Source: Probes & Drugs

Targets (9):
- EGFR (epidermal growth factor receptor): biochemical pActivity 6.4; cellular pActivity 7.3
- FGFR1 (fibroblast growth factor receptor 1): cellular pActivity 5.82
- FGFR2 (fibroblast growth factor receptor 2): cellular pActivity 5.82
- FGFR3 (fibroblast growth factor receptor 3): cellular pActivity 5.82
- FGFR4 (fibroblast growth factor receptor 4): cellular pActivity 5.82
- FLT1 (fms related receptor tyrosine kinase 1): biochemical pActivity 6.16
- FLT4 (fms related receptor tyrosine kinase 4): cellular pActivity 7.3
- KDR (kinase insert domain receptor): inhibitor; biochemical pActivity 7.52; cellular pActivity 7.3; drug target
- PDGFRB (platelet derived growth factor receptor beta): biochemical pActivity 5.47

Compound: ZD-4190
